Golgi cis cisterna membrane (GO:1990674)
Homo sapiens, miEAA, GO Annotations indirect mature

microRNAs (129):
- hsa-miR-5590-3p
- hsa-miR-6851-5p
- hsa-miR-148a-5p
- hsa-miR-2113
- hsa-miR-4772-3p
- hsa-miR-4484
- hsa-miR-505-5p
- hsa-miR-4781-3p
- hsa-miR-6799-5p
- hsa-miR-3928-5p
- hsa-miR-526b-3p
- hsa-miR-6778-3p
- hsa-miR-361-5p
- hsa-miR-6832-5p
- hsa-miR-142-5p
- hsa-miR-6754-5p
- hsa-miR-4680-5p
- hsa-miR-6727-3p
- hsa-miR-5680
- hsa-miR-3943
- hsa-miR-548g-5p
- hsa-miR-1247-3p
- hsa-miR-31-3p
- hsa-miR-4254
- hsa-miR-6828-5p
- hsa-miR-4729
- hsa-miR-558
- hsa-miR-155-5p
- hsa-miR-1468-3p
- hsa-miR-4257
- hsa-miR-6499-3p
- hsa-miR-4728-3p
- hsa-miR-6807-5p
- hsa-miR-4804-3p
- hsa-miR-1281
- hsa-miR-4644
- hsa-miR-548an
- hsa-miR-1178-3p
- hsa-miR-127-5p
- hsa-miR-6516-5p
- hsa-miR-6768-3p
- hsa-miR-2681-5p
- hsa-miR-519d-3p
- hsa-miR-107
- hsa-miR-3133
- hsa-miR-8077
- hsa-miR-4663
- hsa-miR-4756-5p
- hsa-miR-4739
- hsa-miR-93-5p
- hsa-miR-19b-3p
- hsa-miR-1827
- hsa-miR-17-5p
- hsa-miR-1207-5p
- hsa-miR-582-5p
- hsa-miR-3714
- hsa-miR-221-3p
- hsa-miR-4722-3p
- hsa-miR-20a-5p
- hsa-miR-455-3p
- hsa-miR-19a-3p
- hsa-miR-548f-5p
- hsa-miR-504-5p
- hsa-miR-2467-3p
- hsa-miR-4286
- hsa-miR-6747-3p
- hsa-miR-377-3p
- hsa-miR-548aw
- hsa-miR-218-5p
- hsa-miR-20b-5p
- hsa-miR-3689d
- hsa-miR-4441
- hsa-miR-186-5p
- hsa-miR-101-3p
- hsa-miR-4763-3p
- hsa-miR-135a-3p
- hsa-miR-4732-5p
- hsa-miR-3674
- hsa-miR-4511
- hsa-miR-335-5p
- hsa-miR-1321
- hsa-miR-181a-2-3p
- hsa-miR-340-5p
- hsa-miR-6732-3p
- hsa-miR-124-3p
- hsa-let-7b-5p
- hsa-miR-103a-3p
- hsa-miR-5696
- hsa-miR-503-3p
- hsa-miR-6757-3p
- hsa-miR-6890-3p
- hsa-miR-6840-3p
- hsa-miR-665
- hsa-miR-4735-3p
- hsa-miR-7160-5p
- hsa-miR-3907
- hsa-miR-4308
- hsa-miR-3160-3p
- hsa-miR-7847-3p
- hsa-miR-4279
- hsa-miR-548x-5p
- hsa-miR-7158-5p
- hsa-miR-4485-5p
- hsa-miR-1225-3p
- hsa-miR-33a-3p
- hsa-miR-4720-3p
- hsa-miR-6806-3p
- hsa-miR-655-5p
- hsa-miR-4306
- hsa-miR-4270
- hsa-miR-1976
- hsa-miR-7853-5p
- hsa-miR-105-5p
- hsa-miR-377-5p
- hsa-miR-6086
- hsa-miR-5192
- hsa-miR-106b-5p
- hsa-miR-3934-3p
- hsa-miR-6134
- hsa-miR-5186
- hsa-miR-106a-5p
- hsa-miR-6880-5p
- hsa-miR-1228-3p
- hsa-miR-548aj-5p
- hsa-miR-6755-5p
- hsa-miR-4487
- hsa-miR-193b-3p
- hsa-miR-185-5p
- hsa-miR-6841-5p
